SPIB (Homo sapiens): relations recorded in curated interaction databases

SPIB interacts with CCL24 (IntAct) [PMID 33179750]; CEBPB (HPRD) [PMID 10196196]; CREBBP (HPRD) [PMID 11864910]; CSNK2A1 (BioGRID/HPRD) [PMID 8632909]; CSNK2A2 (HPRD) [PMID 10618498]; E2F1 (BioGRID) [PMID 12748276]; E2F2 (BioGRID) [PMID 12748276]; E2F3 (BioGRID) [PMID 12748276]; E2F4 (BioGRID) [PMID 12748276]; EP300 (BioGRID) [PMID 11864910]; GATA1 (BioGRID) [PMID 10364157]; HTT (IntAct) [PMID 32814053]; IFNA2 (IntAct) [PMID 33179750]; IL18 (IntAct) [PMID 33179750]; IL23A (IntAct) [PMID 33179750]; IRF4 (IntAct/HPRD) [PMID 10196196, 20211142]; JUN (BioGRID/HPRD) [PMID 10196196]; MAPK3 (BioGRID/HPRD) [PMID 8632909]; MAPK8 (BioGRID/HPRD) [PMID 8632909]; MAX (BIND) [PMID 12808131]; MYC (BIND) [PMID 12808131]; RB1 (HPRD) [PMID 10196196]; SPI1 (BioGRID/HPRD) [PMID 10196196]; SSB (IntAct/BioGRID) [PMID 21988832]; TAF1 (BIND) [PMID 12808131].
SPIB interacts with TBP (BioGRID/HPRD) [PMID 10196196]; TMEM37 (IntAct/BioGRID) [PMID 21988832].